PMC10301029__F3
Homo sapiens, Harmonizome dataset PFOCR Pathway Figure Associations 2024

EMT transition pathway (Pathway Figure Optical Character Recognition, )

Study: PMC10301029
Link: https://pfocr.wikipathways.org/figures/PMC10301029__F3.html
Set type: pathway
Association: protein-pathway associations extracted from figures in published literature
Measurement: association by literature curation

Genes (16):
CTNNB1, DNMT1, GRB2, HDAC1, HDAC2, HDAC3, ILK, LEF1, SHE, SMAD2, SMAD3, SRC, STAT3, TNF, ZEB1, ZEB2
